histone H3K36me3 reader activity
Rattus norvegicus, Gene Ontology annotations

A histone reader that recognizes a histone H3 trimethylated at lysine 36.

Identifier: GO:0140003
Parent terms: is a histone H3 reader activity
Aspect: molecular function
Evidence codes: IEA electronic annotation; ISO sequence orthology; ISS sequence or structural similarity

Genes annotated directly (3):
- Zcwpw1 (zinc finger CW-type and PWWP domain containing 1): enables, ISO
- Mtf2 (metal response element binding transcription factor 2): enables, ISO
- Sgf29 (SAGA complex associated factor 29): enables, ISS; ISO

Genes annotated directly: enables, IEA; ISO (5):
Pwwp2a Zmynd11 Phf19 Msh6 Phf1
